ZFPM1
Homo sapiens, Harmonizome dataset Pathway Commons Protein-Protein Interactions

zinc finger protein, FOG family member 1.  (NCBI Entrez Gene Database, 161882)

Link: http://www.ncbi.nlm.nih.gov/gene/161882
Set type: interacting protein
Association: protein-protein associations from low-throughput or high-throughput protein-protein interaction data
Measurement: association by data aggregation

Genes (9):
CTBP2, GATA1, GATA2, GIPC1, GSK3B, MTA1, RBBP4, TOP3B, TRIM21
